Gene set: MP:0002906 increased susceptibility to pharmacologically induced seizures
Species: Mus musculus
Database: Enrichr library MGI Mammalian Phenotype 2017
Set type: genes associated with a phenotype

Genes (90):
Ptpro, Mt3, Arhgap32, Ap3m2, Htr7, Serpine2, Bsn, Grik5, Kcnk2, Glra3, Impa1, Bhlhe40, Slc12a6, Plaur, Slc18a3, Fzd9, L2hgdh, Arx, Efhc1, Prrt2, Scn1a, Htr4, Nrp2, Oprd1, Chrna4,
Ptgs2, Kcnq2, Kcnj6, Mecp2, Grm5, Slc4a3, Eml1, Npy, Prickle2, Plcb1, Npy2r, Slc10a4, Slc1a2, Faim2, Cnr1, Lhx6, Neurod2, Glra1, Szt2, Fgf7, Cacna1a, Ryr2, Lgi1, Akt3, Grik2,
Pde8a, Nr4a3, Adamts4, Pdyn, Gal, Kcnip1, Avpr1b, Htr1a, Klk8, Slc9a6, Kcna1, Cit, Cdk5r1, Kcnc2, Mbnl2, Amph, Letm1, Cntn2, Nos2, Cln3, Hcn2, Gabrg2, Slc12a5, Grm7, Mc2r,
Elfn1, Gabra1, Drd2, Hcrtr1, Gdi1, Cacna2d2, Gfap, Fgf14, Scn2b, Kcna2, Igsf9, Slc1a3, Slitrk3, Kcnh3, Plcl1
